Organism: Homo sapiens
Source: ChEA3 tissue library, cervix
Content: genes co-expressed with the factor in samples of this tissue

Co-expressed genes (300):
UBE2Q2 MMP16 JCAD ZNF25 TRHDE MAP9 ARMCX1 ZNF135 PIP4P2 GASK1B TRO SNX18 C1QTNF7 EVC2 CYYR1 SNCAIP PTPRD CYP2U1 STARD13 SGCD KCNMA1 ADGRL3 KLF17P2 MAPK10 TMEM200C
TCEAL3 TUBA1A PRR16 SEPTIN2 JAZF1 NRP1 VCAN PCDHGA4 PPFIA2 LTBP2 PRLR ANKRD35 TSHZ3 EDNRA PRDM8 TSPYL5 DCHS1 DKK3 LRFN5 C12orf75 PDZRN3 CCDC80 RASL12 SCN2A MEGF10
ARMCX3 ESR1 DIP2C TMEM98 AKT3 ZNF32 RP11-566K19.5 PCDHGA2 GRIA3 MAP6 GPR137B GSPT2 ZNF606 SRPX RMDN2 PEG3 MYLK ZNF468 LPAR1 ZSCAN23 MLPH PTPN21 CYS1 EHD3 ANTXR2
PCDHGB5 HPSE2 FEZ1 NRP2 ZNF354C TBC1D19 NDN RUNX1T1 RIN2 FOXN3 GPRASP3 ZNF254 MICU3 SALL1 FRZB PGM5 KDR HYDIN2 CDH13 RP11-578F21.10 STON1-GTF2A1L EHBP1 SHC3 MYO1D FAT3
CADPS2 IL6ST TEK TSPAN11 GNG2 RSPO1 GPRASP2 PNMA8B SFRP1 RASGRF2 TMEM132D CNTN4 PCDHGC3 ZNF491 NR2F2 RNF144A TRPA1 PLEKHH2 KIAA1755 SMIM14 GAS6 PDPN GSN PCDHGA3 OLFML3
PKIA CSRNP3 RNF146 HS3ST3A1 PCDHGB3 SCPEP1 ARHGEF25 ZNF43 SMO C14orf132 ZNF454 FGF10 PCDHGB4 GPRASP1 FMOD NFASC PLPP4 MFAP5 FRMD4A ERICH2 TENM4 ZDHHC20 BMPR2 HAND2 SYT1
CDH20 CTD-2331H12.5 TMEM26 FAR2 ZNF569 LOXL1 EPS8 GAS2 PCDHB5 AMOT AC013461.1 CDK14 LRRC32 PCDHGA7 LHFPL6 SGCB IRAG1 LCNL1 ACSS3 PCDHGA11 ARHGAP6 LAYN SULF1 ABCA9 GPR176
SNX9 CCDC85A TPST1 DPP4 CTTNBP2 RAMP2 SERINC1 MRGPRF ADGRL4 MMP3 FAP XYLT1 RAB9B TMX4 TMEM128 CORO2B TMEM132B TSPAN5 IL33 IRS4 CCDC8 H2BW2 F2RL1 DCAF12L2 TCF4
PCDHGB7 HEPH FNDC4 CLDN11 ZEB1 ZNF22 CCDC149 CLIC4 CRISPLD1 PRKG2 SYT9 MAP1A LGALS8 XPNPEP2 PDGFC RAB18 SH3BGRL2 CEP170 RBP1 ALDH1A2 HDAC9 DZIP1 PDGFD MT1L WT1
C1orf21 PPP1R3B MAGEL2 CNIH3 BTNL2 MIMS2 ROCK1 NR0B1 CTSO EPHB6 TMEM200B TBC1D2B MAGEH1 DPY19L4 ZNF214 SEMA5A SLC27A6 COL14A1 PXK METTL24 GET1 SPATA18 PDGFRB ZNF627 SRPX2
KIFAP3 HFM1 RNF11 BEX4 FAM90A11 MOXD1 STON1 CMTM3 WBP1L MTURN S1PR1 LL0XNC01-240C2.1 TMSB15A TMEM252 ARHGAP24 ZNF853 SLC2A10 ISLR IDS LAMA2 EDA2R TMEM200A ZNF256 MYO5A ZCCHC24
FAM162B SELENOP MAP10 FIBIN GNA14 ABCA6 KALRN PTGER2 ZNF140 EEA1 MOCS1 ZNF502 FGF7 PAMR1 SFRP4 NIPAL2 HSPB6 PLA2R1 PIWIL4 NOL4 ZFP28 SLC40A1 LRRC66 ZNF879 ZIM2

Transcription factor: L3MBTL3 (L3MBTL histone methyl-lysine binding protein 3)
